Disease: APLASIA/HYPOPLASIA INVOLVING BONES OF THE LOWER LIMBS
Species: Rattus norvegicus
Database: Rat Genome Database disease ontology annotations
Identifier: DOID:9004999
Parent terms: is a bone development disease
Evidence codes: ISO sequence orthology

Genes annotated directly (3):
- Bmp4 (bone morphogenetic protein 4): ISO from ClinVar PMID:25741868
- Sin3a (SIN3 transcription regulator family member A): ISO from ClinVar
- Tbx4 (T-box transcription factor 4): ISO from ClinVar PMID:25741868
